autosomal recessive nonsyndromic deafness 114
Mus musculus, Alliance of Genome Resources disease annotations

An autosomal recessive nonsyndromic deafness characterized by congenital profound sensorineural hearing loss that has material basis in homozygous or compound heterozygous mutation in the GRAP gene on chromosome 17p11.2.

Identifier: DOID:0111642
Synonyms: autosomal recessive deafness 114; DFNB114; hearing loss, autosomal recessive 114
Parent terms: is a autosomal recessive nonsyndromic deafness
Evidence codes: IEA electronic annotation

Associated genes (2):
- Grap (GRB2-related adaptor protein): implicated via orthology, IEA based on GRAP (Hsa)
- Grb2 (growth factor receptor bound protein 2): implicated via orthology, IEA based on drk (Dme)
